# AC007390.5

Organism: Homo sapiens
Source: miEAA, NPInter precursor

microRNAs (3):
- hsa-mir-30c-1
- hsa-mir-6838
- hsa-mir-107
